# chemical compound accumulation: increased (phytoceramide)

Organism: Saccharomyces cerevisiae S288C
Source: Saccharomyces Genome Database phenotype annotations

Genes whose perturbation gives this phenotype (2):
- NCR1 (sphingolipid transporter): null, classical genetics, long chain phytoceramides (C14 to C22) PMID:28988886
- SIT4 (type 2A-related serine/threonine-protein phosphatase SIT4): null, classical genetics, long chain phytoceramides (C14 to C22) PMID:28988886

Parent terms: is a chemical compound accumulation: increased
